microRNA set: protein deglycation (GO:0036525)
Species: Homo sapiens
Database: miEAA, GO Annotations indirect mature

microRNAs (66):
- hsa-miR-5010-5p
- hsa-miR-184
- hsa-miR-5698
- hsa-miR-6780b-5p
- hsa-miR-1275
- hsa-miR-7111-5p
- hsa-miR-6878-5p
- hsa-miR-6871-5p
- hsa-miR-4725-3p
- hsa-miR-6783-5p
- hsa-miR-4802-5p
- hsa-miR-6795-5p
- hsa-miR-149-3p
- hsa-miR-6794-5p
- hsa-miR-765
- hsa-miR-5091
- hsa-miR-328-5p
- hsa-miR-92b-5p
- hsa-miR-6515-5p
- hsa-miR-4787-5p
- hsa-miR-6885-5p
- hsa-miR-6798-5p
- hsa-miR-4763-3p
- hsa-miR-542-5p
- hsa-miR-4271
- hsa-miR-6797-5p
- hsa-miR-4716-3p
- hsa-miR-3126-5p
- hsa-miR-6722-3p
- hsa-miR-3202
- hsa-miR-30c-2-3p
- hsa-miR-335-5p
- hsa-miR-4534
- hsa-miR-30c-1-3p
- hsa-miR-766-5p
- hsa-miR-7109-5p
- hsa-miR-6894-5p
- hsa-miR-7704
- hsa-miR-7845-5p
- hsa-miR-8082
- hsa-miR-3191-3p
- hsa-miR-6870-5p
- hsa-miR-4747-5p
- hsa-miR-5196-5p
- hsa-miR-7154-3p
- hsa-miR-4723-5p
- hsa-miR-1908-5p
- hsa-miR-8089
- hsa-miR-211-3p
- hsa-miR-4665-5p
- hsa-miR-6887-5p
- hsa-miR-6875-5p
- hsa-miR-1207-5p
- hsa-miR-4525
- hsa-miR-6788-5p
- hsa-miR-4450
- hsa-miR-1249-5p
- hsa-miR-3179
- hsa-miR-625-5p
- hsa-miR-8085
- hsa-miR-1909-3p
- hsa-miR-6717-5p
- hsa-miR-139-3p
- hsa-miR-509-3p
- hsa-miR-6731-5p
- hsa-miR-483-5p
